PMC9051057-41419 2022 4850 MOESM4 ESM.docx-0-GFI1 GFI1
Homo sapiens, Enrichr library Rummagene transcription factors

Study: PMC9051057
Set type: gene sets mined from supplementary tables of open-access papers
Resource: https://rummagene.com/

Genes (25):
GNAS GRHL2 HAX1 HRAS IDH1 IDH2 IKZF1 IRF1 JAK1 JAK2 JAK3 KDM6A KIT KMT2A KRAS LIG4 MPL MRE11 MUC5B MYD88 NAF1 NBN NHP2 NOP10 NOTCH1
